cell death
Homo sapiens, Harmonizome dataset GO Biological Process Annotations 2015

Any biological process that results in permanent cessation of all vital functions of a cell. A cell should be considered dead when any one of the following molecular or morphological criteria is met: (1) the cell has lost the integrity of its plasma membrane; (2) the cell, including its nucleus, has undergone complete fragmentation into discrete bodies (frequently referred to as apoptotic bodies); and/or (3) its corpse (or its fragments) have been engulfed by an adjacent cell in vivo. (Gene Ontology, GO_0008219)

Link: http://amigo.geneontology.org/amigo/term/GO:0008219
Set type: biological process

Genes (713):
PUF60, RHBDD1, MYO18A, TOP1, FBXO10, KMT2A, KPNA1, PAK5, STK17A, PLSCR1, RRAGA, ING4, CACNA1A, PTK2, PPIF, IRF3, CTSL, NME3, PAK6, ZC3H8, MEF2D, MAP3K9, ZPR1, IL6, THOC6,
RMDN3, KCNIP3, AKT2, FEM1B, NLRP8, DPF2, IL19, PAX3, TCTN3, SFRP5, RABEP1, HTATIP2, TNFSF9, IL2RA, NGB, PDCD6IP, LMNB1, DAPK2, IL24, SH3KBP1, PSMB7, PSMD2, DIABLO, PIGT, TP53AIP1,
DRAM2, PSME3, PPP2R1A, MEF2C, CASP10, KPNB1, FNTA, RAD21, YWHAE, CD14, PSMD11, PTPN6, STK11, IL1A, PEG10, MAPK14, PSME4, BOK, ZSWIM2, RNF144B, TRAF2, ITGB2, BUB1, RPS6KB1, PEA15,
TNIP2, SLC25A6, NGF, CLUL1, FAP, CASP7, LTBR, IL17A, MEF2A, NISCH, EGLN3, RASSF5, PTK2B, KANK2, DLC1, PPP1R15A, DAPK1, STK25, PIM3, GAS1, TNFAIP1, STK26, TBX1, PRKCE, SPTAN1,
NDOR1, RNF216, DNAAF10, SLC5A11, LMTK1, ADD1, ATM, PSMA5, HMGB2, ASAH2, GRAMD4, ELMO2, HMOX1, VAPA, FAM32A, CSNK2A2, FZD5, MAGI3, CIDEA, DSG3, IAPP, NAE1, HAND2, GLRX2, G2E3,
NLRP1, ZDHHC16, DCC, TIA1, TMEM102, PSMA1, MINDY3, CIDEB, EMC4, TNFRSF18, PGAM5, FOXO1, PKN2, TNFSF8, TNS4, NME6, CFLAR, PSMC3, IL1B, HTR2A, EMP2, PSMB1, PKM, KIT, DDIAS,
ALDOC, CDIP1, PTGER3, PRELID1, SIAH1, SLC5A8, RRAGC, GHITM, YWHAH, FAIM2, TLR2, CASP3, CARD14, CXCR4, CYFIP2, SPI1, RALB, EVA1A, RYR2, TRAF7, GSDME, UNC5D, SHF, TGFB2, PAK2,
RFK, TCIM, RTN4, CITED1, LALBA, NLRP5, PHLPP1, PPP3R1, PSMB11, SAP30BP, CD2, GAS2, IER3, NOD1, BAG5, TNF, DNASE1, GZMA, MAGEH1, DBNL, SMNDC1, CAPN3, GSN, NFKB1, C6orf120,
MAX, PSMD7, VDAC1, PSMB10, IFNA2, OLR1, FGFR2, CHI3L1, GRK5, H1-0, GNB1, ERCC3, ZC3H12A, MRPS30, SPIN2B, APAF1, MAP3K20, IRF1, RBM5, BCL2L15, TSPO, PRKCB, ZNF385A, SNCAIP, BNIPL,
TNFRSF10C, AIMP2, BBC3, LIG4, APIP, ZNF443, HIP1, PYCARD, BIK, STPG1, TRADD, ATN1, C1D, TNFRSF21, KLK6, PSMA8, PSMD10, SEMA6A, HIPK3, RYBP, TMEM79, PACS2, DSG2, CXCR3, PSMD9,
GNGT1, ITCH, MEOX2, KRT8, YWHAG, ROCK1, GJA1, CASP1, PPP2CA, PEG3, RPS3, NCKAP1, NTRK1, CASP4, PIM1, CKAP2, ATCAY, YARS1, SULF1, CLSPN, FAIM, BMX, YWHAB, PLK3, MELK,
CRYAB, PPARD, MRPL41, GADD45G, OGT, PLK5, PSMA7, BCAP29, STAT1, JADE1, RPS27A, TRAF1, UBE2D3, AREL1, FASLG, TCHP, NEK6, MAPT, SLIT3, PSME2, IGFBP3, PTRH2, GML, LGALS1, MZB1,
CASP5, TRIM35, SGMS1, ALOX15B, IFNG, BABAM2, TNFAIP3, AKT1, BAD, DFFA, NUP62, RPS6, LRRK2, GZMB, BEX2, PMAIP1, JAK2, AIMP1, MAP2K6, FAS, TNFSF10, CDK5, PSMC2, LTA, CDCA7,
TRIM39, UBB, PSMD8, BUB1B, DNAJA3, BCLAF1, POLB, MAPK1, SHB, CCAR1, PSMD5, IFT57, GZMM, PRAME, KITLG, ZFAND6, PDCL3, AVEN, LAMP1, BIRC8, PSMC4, EMP1, PSMA4, YWHAQ, PSMC6,
TMEM219, TMBIM4, POLR2G, TNFRSF10A, ATG5, PLEKHF1, GLI3, BID, EFNA5, BCL2L13, BMF, CLPTM1L, MFN2, KRT20, USP17L3, PLSCR3, GADD45A, UBE2Z, PRKCQ, SCN2A, DSP, PCSK9, UBA52, ELMO1, ARF6,
RNF152, LMNA, PAK4, MAP3K1, PSMC1, PSMB2, EIF4G2, POU4F3, ADORA2A, ACTC1, SLC4A7, MAP3K11, BRCA1, NUDT2, C3orf38, FAM3B, LGALS13, CDK1, DAPK3, BFAR, PAK1, DPF1, TRPM7, KRT18, PSMD4,
MAPK3, EIF5A, PPP2R2B, INPP5D, TRAF3IP2, ROBO2, PTEN, BLID, BCAP31, CARD6, C5AR1, PDCD1, DNM1L, MECOM, GAPDH, ADRA1A, MX1, CDKN2D, GSDMA, PRKCD, APP, KLLN, COMP, BNIP1, MTCH2,
ESPL1, TRAF5, EI24, GRIK2, FOSL2, CD5L, PSMD14, LEF1, FXR1, OGA, ATG4D, NCF1, TRIM69, UNC5C, CYLD, LY86, CASP14, RIPK2, DAP, TNFRSF10B, HMGB1, CYP26B1, DAB2, PNPLA8, EMP3,
STK17B, TGFBR2, NFKBIA, TP53INP1, MAP2K7, EP300, DMPK, LGALS16, TGFBR1, CSRNP2, OPTN, OCLN, SLC25A27, PPID, CDK11B, TNFSF14, ACIN1, STK24, CLIC4, KIF1B, PSMB3, PSMA3, TNFRSF10D, DDX41, DAXX,
RASSF6, SHC4, PPP2R1B, PRUNE2, CADM1, AIM2, MAP1S, GDF6, NOC2L, BAX, MTFP1, FGF4, XIAP, HINT2, MAP3K10, TFDP1, JAG2, ERBB3, RIPK3, PDCD2, STK3, PSMB9, SUSD6, ELMO3, GATAD2A,
TP53, CYCS, KLF11, GZMH, PRKD2, SLC9A1, BNIP2, FKBP8, SRA1, BCL2, APC, BCL7C, PLAGL1, RTKN, PYGL, PSMD12, DNASE1L3, BIRC6, APBB1, PHLDA2, PPP3CC, CHIA, PPP1R13L, SFN, DYNLL2,
PRKDC, BRMS1, BIRC3, TPX2, MAP2K4, TIAL1, MIEN1, RNF130, PSMB8, TMEM214, TRAIP, KLK8, BCL10, CAPN10, PDE1B, EPB41L3, DFFB, LRP5, PMP22, SEMA3A, RAF1, CAAP1, NTN1, BIRC2, CASP2,
RPS6KA2, CTSV, AIFM1, CTNNBL1, MAL, AKTIP, MAPK8, RIPK1, DUSP22, E2F1, MYC, PSEN1, HCAR2, NKX2-5, ZFP36L1, ADRB1, YWHAZ, CDKN1B, TNFRSF25, CASP6, PSMF1, S100A14, MAP3K8, NOTCH1, BNIP3,
RB1, COL4A3, PSMD1, DAPL1, VIM, MLKL, BAK1, PSMB6, HTT, TRAF3, SEPTIN4, OPA1, DHCR24, CSRNP3, GPR65, PIK3CG, CCN1, ADAMTSL4, NOX5, CIDEC, SLK, STING1, ZBTB16, LGALS14, ZMAT3,
SIX1, PSMA2, HIPK1, RASSF7, MAP3K5, AQP2, UBC, PSMD3, TAX1BP1, PHLDA1, EDAR, GJB6, TOX3, AXIN1, TJP1, GADD45B, PAWR, E2F2, PSMB5, API5, TRAF4, WNT7B, THOC1, RHOB, ARHGEF6,
BCL2L1, TNFRSF9, USP17L1, DAB2IP, PARP4, IKBKG, FAF1, ECSCR, SLC75A1, PDCD7, CDK11A, EBAG9, PSMC5, PAEP, PRF1, CIB1, SCRIB, BCL2L14, NLRC4, XAF1, CASP8, UNC13B, STK4, SH3GLB1, CASP9,
PDCD4, TP63, AHR, SLIT2, PSMD6, ERCC2, TNFRSF19, CTNNB1, BAG1, STEAP3, CSRNP1, CDH1, XBP1, BRINP1, CSE1L, SLTM, SGK1, CIAPIN1, SIX3, PRKD1, MAP3K7, NOA1, PSMB4, MAGI1, LITAF,
DOCK1, PLEC, NOTCH2, USP17L5, HRK, TNFRSF6B, PSME1, C1QBP, PSMD13, FAM162A, CLC, EPO, DSG1, NLRP3, GREM1, SUDS3, USP17L2, TNFRSF11B, SATB1, ARHGAP10, TJP2, TAOK2, ADAM15, GULP1, PSMA6,
DRAM1, FGF8, FADD, NMT1, NUAK2, EAF2, DAD1, CTSC, BCL2L11, APLP1, PKP1, DYNLL1, RTN3
